Organism: Homo sapiens
Source: MSigDB 2026.2.Hs, Human Phenotype Ontology

Members (11):
AP1G1 ATXN7L3 CDC42BPB MARK2 MYMX PIGQ PRR12 PTBP1 RNU4-2 SMC3 SOX6

Gene set: HP_HOODED_EYELID
Hooded eyelid. Eyelid partly covered by skin when eyes are open. [https://orcid.org/0000-0002-0736-9199]
Exact source: HP:0030820
